pantothenate biosynthetic process
Escherichia coli K-12, Gene Ontology annotations

The chemical reactions and pathways resulting in the formation of pantothenate, the anion of pantothenic acid. It is a B complex vitamin that is a constituent of coenzyme A and is distributed ubiquitously in foods.

Identifier: GO:0015940
Synonyms: pantothenate anabolism; pantothenate biosynthesis; pantothenate formation; pantothenate synthesis; vitamin B5 biosynthesis; vitamin B5 biosynthetic process
Parent terms: is a pantothenate metabolic process; is a water-soluble vitamin biosynthetic process; is a modified amino acid biosynthetic process; is a monocarboxylic acid biosynthetic process
Aspect: biological process
Evidence codes: IBA biological aspect of ancestor; IEA electronic annotation; IMP mutant phenotype; ISO sequence orthology

Genes annotated directly (6):
- ilvC (ketol-acid reductoisomerase (NADP(+))): acts upstream of or within, IMP PMID:10553653
- panB (3-methyl-2-oxobutanoate hydroxymethyltransferase): acts upstream of or within, IMP PMID:7037743; IMP PMID:776976 | involved in, IEA; IBA
- panC (pantothenate synthetase): acts upstream of or within, IMP PMID:7037743 | involved in, IEA; IBA
- panD (aspartate 1-decarboxylase proenzyme): involved in, IBA; IEA
- panE (2-dehydropantoate 2-reductase): acts upstream of or within, IMP PMID:10553653 | involved in, IEA
- panZ (PanD maturation factor): acts upstream of or within, IMP PMID:2195019; IMP PMID:23170229; ISO PMID:22497218 | involved in, IEA
